# D-2-hydroxyglutaric aciduria

Organism: Drosophila melanogaster
Source: Alliance of Genome Resources disease annotations

An 2-hydroxyglutaric aciduria that involves developmental delay, seizures, weak muscle tone (hypotonia), and abnormalities in the largest part of the brain (the cerebrum), which controls many important functions such as muscle movement, speech, vision, thinking, emotion, and memory.

Associated genes (1):
- Idh (Isocitrate dehydrogenase): implicated, CEA (P{UAS-Idh.R195H.FLAG}unspecified) PMID:25398939; CEA (P{UAS-Idh.R163Q}unspecified) PMID:25398939

Further genes annotated to more specific terms (1):
D2hgdh

Identifier: DOID:0050575
Synonyms: D-2-alpha hydroxyglutaric aciduria; D2HGA
Parent terms: is a 2-hydroxyglutaric aciduria
Child terms with annotated genes: D-2-hydroxyglutaric aciduria 1 (1)
